Organism: Homo sapiens
Source: RegNetwork

Targets (4):
- CREBBP (CREB binding lysine acetyltransferase)
- EP300 (EP300 lysine acetyltransferase)
- NKX2-1 (NK2 homeobox 1)
- OTX2 (orthodenticle homeobox 2)

Regulator: HOXB3 (homeobox B3)
